CD6 (Homo sapiens): relations recorded in MSigDB transcription factor motif sets

CD6 has its expression controlled by CBFA2T2; CBFA2T3; ETS2; PTF1A; RUNX1.